Organism: Homo sapiens
Source: Probes & Drugs

Targets (4):
- TSHR (thyroid stimulating hormone receptor): biochemical pActivity 4.9
- MAPK1 (mitogen-activated protein kinase 1): biochemical pActivity 4.95
- LEF: biochemical pActivity 5.3
- CYP3A4 (cytochrome P450 family 3 subfamily A member 4): biochemical pActivity 4.8

Compound: TRIFLURALIN
